Disease: Jeffries-Lakhani Neurodevelopmental Syndrome
Species: Homo sapiens
Database: Rat Genome Database disease ontology annotations
Description: An autosomal recessive disorder characterized by hypotonia, early-onset seizures, and global developmental delay apparent from infancy. Caused by homozygous or compound heterozygous mutations in the CRELD1 gene on chromosome 3p25.
Identifier: DOID:9003629
Synonyms: JELANS
Parent terms: is a Neurodevelopmental Disorders
Evidence codes: IAGP association of genotype and phenotype

Genes annotated directly (1):
- CRELD1 (CRELD disulfide isomerase 1): IAGP from ClinVar; IAGP from ClinVar PMID:25741868 | susceptibility, IAGP from OMIM
